# protein modification process (GO:0036211)

Organism: Rattus norvegicus
Source: miEAA, GO Annotations indirect mature

microRNAs (2):
rno-miR-7b, rno-miR-7a-5p
